Organism: Homo sapiens
Source: miEAA, miRTarBase mature

microRNAs (35):
- hsa-miR-4728-5p
- hsa-miR-449b-3p
- hsa-miR-658
- hsa-miR-191-5p
- hsa-miR-873-5p
- hsa-miR-5197-3p
- hsa-miR-3683
- hsa-miR-1225-3p
- hsa-miR-4318
- hsa-miR-7160-3p
- hsa-miR-6807-5p
- hsa-miR-4734
- hsa-miR-3169
- hsa-miR-4252
- hsa-miR-149-3p
- hsa-miR-19a-3p
- hsa-miR-19b-3p
- hsa-miR-1233-3p
- hsa-miR-302f
- hsa-miR-1915-3p
- hsa-miR-219b-3p
- hsa-miR-1286
- hsa-miR-6785-5p
- hsa-miR-4722-5p
- hsa-miR-1273c
- hsa-miR-6764-5p
- hsa-miR-342-3p
- hsa-miR-7114-5p
- hsa-miR-7847-3p
- hsa-miR-4662a-5p
- hsa-miR-25-5p
- hsa-miR-7113-5p
- hsa-miR-580-3p
- hsa-miR-6883-5p
- hsa-miR-596

microRNA set: FN3KRP
